# autosomal dominant nonsyndromic deafness 90

Organism: Danio rerio
Source: Alliance of Genome Resources disease annotations
Evidence codes: IEA electronic annotation

An autosomal dominant nonsyndromic deafness that has material basis in heterozygous mutation in the MYO3A gene on chromosome 10p12.

Associated genes (1):
- myo3a (myosin IIIA): implicated via orthology, IEA based on MYO3A (Hsa)

Identifier: DOID:0070607
Synonyms: Deafness, autosomal dominant 90; DFNA90; HEARING LOSS, AUTOSOMAL DOMINANT 90
Parent terms: is a autosomal dominant nonsyndromic deafness
